# regulation of cilium assembly (GO:1902017)

Organism: Danio rerio
Source: FishEnrichr library GO Biological Process GeneRIF
Set type: genes linked to the term through PubMed papers that mention both

Genes (19):
ift88 odad3 wnt3a ehd1b cep131 wdr18 ehd3 hs3st1l2 ctnnb1 ccdc28b pkd2 192346 foxj1a wnt8a bbs4 rer1 hs3st3l dnaaf11 ruvbl2
